# PLTP

Organism: Homo sapiens
Source: Enrichr library BioPlex 2017
Set type: proteins that physically interact with the named protein or belong to its complex
Resource: http://bioplex.hms.harvard.edu/

Genes (21):
ADPGK BPNT2 CANX DDX31 DHFR2 DIPK1A DPEP2 EPB41L5 FUT8 GALNT7 GLB1L2 ITPRIP NAAA PLAUR POFUT3 RAP1B SCGB1D1 SEL1L3 SIAE TAFAZZIN UGT8
